prostanoid metabolic process
Homo sapiens, Harmonizome dataset GO Biological Process Annotations 2025

The chemical reactions and pathways involving prostanoids, any compound based on or derived from the prostanoate structure. (Gene Ontology, GO_0006692)

Link: http://amigo.geneontology.org/amigo/term/GO:0006692
Set type: biological process
Association: gene-biological process associations from curated gene annotations
Measurement: association by literature curation

Genes (24):
TBXAS1, GSTM1, PTGES3, PTGDS, AKR1C4, CES2, AKR1C1, CYP4F8, GSTA1, PTGR1, AKR1C2, AKR1C3, CBR1, CYP2S1, PTGR2, MGST3, GSTP1, PTGES, HPGDS, PTGIS, ACOX1, PTGES2, PLAA, HPGD
